Organism: Homo sapiens
Source: Harmonizome dataset HMDB Metabolites of Enzymes
Set type: metabolite
Association: protein-metabolite associations by manual literature curation
Measurement: association by literature curation

Genes (108):
AGK, AKAP13, ARAF, ARHGAP29, ARHGAP45, ARHGEF2, ARHGEF28, AWAT1, AWAT2, BRAF, CDC42BPA, CDC42BPB, CDC42BPG, CDIPT, CDS1, CDS2, CEL, CHPT1, CIT, DAGLA, DAGLB, DEF8, DGAT1, DGAT2, DGAT2L6,
DGKA, DGKB, DGKD, DGKE, DGKG, DGKH, DGKI, DGKK, DGKQ, GAL3ST1, GMIP, KSR1, KSR2, LIPC, LIPE, LIPF, LIPG, LPL, MOGAT1, MOGAT2, MOGAT3, MYO9B, PCYT1A, PGS1, PITPNM1,
PLCB1, PLCB2, PLCB3, PLCB4, PLCD1, PLCD3, PLCD4, PLCE1, PLCG1, PLCG2, PLCH1, PLCH2, PLCZ1, PLEKHM1, PLEKHM3, PLPP1, PLPP2, PLPP3, PNLIP, PNLIPRP1, PNLIPRP2, PNLIPRP3, PNPLA2, PNPLA3, PNPLA4,
PRKCA, PRKCB, PRKCD, PRKCE, PRKCG, PRKCH, PRKCI, PRKCQ, PRKCZ, PRKD1, PRKD2, PRKD3, RAF1, RAPGEF2, RASGRP1, RASGRP2, RASGRP4, RASSF1, ROCK1, ROCK2, SGMS1, SGMS2, SLC27A1, STAC3, TNS2,
TRPC3, TRPC6, TRPC7, UNC13A, UNC13B, UNC13C, VAV2, VAV3

Gene set: DG(16:0/0:0/20:3n9)
Link: http://www.hmdb.ca/metabolites/HMDB56019
